Set: PH
Species: Saccharomyces cerevisiae
Database: YeastEnrichr library Pfam Domains 2019
Set type: genes whose proteins contain a domain or belong to a family

Genes (17):
CLA4, SKG3, BOI2, SIP3, BOI1, CAF120, ATG26, SWH1, SKM1, OPY1, BEM2, OSH2, BUD4, SLM1, SLM2, BEM3, LAM1
